Golgi to lysosome transport
Homo sapiens, Gene Ontology annotations

The directed movement of substances from the Golgi to lysosomes.

Identifier: GO:0090160
Parent terms: is a Golgi to vacuole transport; is a lysosomal transport; is a cytosolic transport
Aspect: biological process
Evidence codes: IBA biological aspect of ancestor; IDA direct assay; IEA electronic annotation; IMP mutant phenotype; ISS sequence or structural similarity

Genes annotated directly (13):
- ANKFY1 (ankyrin repeat and FYVE domain containing 1): involved in, IMP PMID:22284051; IBA
- AP1G1 (adaptor related protein complex 1 subunit gamma 1): involved in, IMP (has input PRF1; occurs in cytolytic granule) PMID:23632890
- AP4M1 (adaptor related protein complex 4 subunit mu 1): involved in, IDA PMID:11139587; IBA
- CCDC91 (coiled-coil domain containing 91): involved in, IMP PMID:17596511; IBA
- CLN3 (CLN3 lysosomal/endosomal transmembrane protein, battenin): involved in, IMP PMID:18817525; IBA
- EHD3 (EH domain containing 3): involved in, IMP PMID:19139087
- GAK (cyclin G associated kinase): involved in, IMP PMID:16155256
- IGF2R (insulin like growth factor 2 receptor): involved in, IDA PMID:10799489
- LAMP1 (lysosome associated membrane protein 1): involved in, IMP (has input PRF1; occurs in cytolytic granule) PMID:23632890
- LAPTM5 (lysosomal protein transmembrane 5): involved in, IEA; ISS PMID:8661146
- M6PR (mannose-6-phosphate receptor, cation dependent): involved in, IDA PMID:10799489
- RBSN (rabenosyn, RAB effector): involved in, IMP PMID:19139087
- SORT1 (sortilin 1): involved in, IDA PMID:16787399
